# TG(14:1(9Z)/18:3(6Z,9Z,12Z)/18:2(9Z,12Z))

Organism: Homo sapiens
Source: Harmonizome dataset HMDB Metabolites of Enzymes
Set type: metabolite
Association: protein-metabolite associations by manual literature curation
Measurement: association by literature curation

Genes (34):
APOA1, APOA4, APOA5, APOB, APOC3, APOE, CD36, CEL, CES1, CETP, CPT1A, CPT1B, CPT2, DGAT1, DGAT2, LIPA, LIPC, LIPE, LIPF, LIPG, LPL, MGLL, MOGAT1, MOGAT2, MOGAT3,
MTTP, P4HB, PLB1, PNLIP, PNLIPRP1, PNLIPRP2, PNPLA3, PNPLA4, SLC27A1

Link: http://www.hmdb.ca/metabolites/HMDB48100
